Transcription factor: IKZF3 (IKAROS family zinc finger 3)
Species: Homo sapiens
Database: ChEA3 tissue library, muscle
Content: genes co-expressed with the factor in samples of this tissue

Co-expressed genes (300):
NOPCHAP1 SLC35E3 SSTR2 CYP3A5 SLC27A5 TMEM236 ZNF26 FAM221A RPAP2 CHST12 ZNF793 SLFN12L ITK HLA-DQA1 ATXN3 KLHL6 CA5A RP11-307A17.2 CCDC30 HELB MTO1 OR7D2 ZNF562 PDE6A GLB1L3
HINFP GSTO2 ERVW-1 RASEF TPH2 CCDC125 C2orf81 FRK NIBAN3 KIR3DX1 SLC14A2 RP11-124L9.2 KIF6 SACK1F C12orf76 ATP9B FAM241A FAM228B C4BPB PLEKHD1 MTRFR OLA1P3 HYKK ZC3H12D RP11-10O17.1
FSIP2 RP11-169L17.3 KLRD1 ZNF506 INO80C ADAM32 SPN KYNU CLN5 CYB5R5 C12orf60 SLC26A8 RILPL2 ADGRF1 KIAA1328 INTU ZNF471 SPATA6L TEX9 IYD AL023806.1 SFT2D2 EFCAB3 RP11-111M22.2 CYB5R4
WDPCP RP11-455G16.1 POU5F2 ZNF445 CATSPERG TCF23 AKR1B15 MARVELD3 NPFFR1 HCAR1 SULT1B1 LRRC57 SZT2 REL GALR1 AC008072.1 ZBTB8B HLA-L ZNF891 LCLAT1 RDH16 RP11-74M13.4 B4GALNT2 FOXL2NB RPS6KA5
POU2AF1 ZNF493 SLC37A2 RP11-386I23.1 ZNF101 FAM47E WTIP ZNF519 CDKL5 ADAMTSL3 SFXN2 PGBD2 KPNA5 KLF8 PEX26 TMEM192 CFAP69 ACSM2A NCMAP UNC80 FCRL5 CTD-2554C21.2 STK33 RP11-536C10.3 KIAA2012
ZNF347 PARP15 MCF2L2 ZNF670-ZNF695 APOL4 CCDC122 TCAF2 FBXO15 MIPOL1 ABHD12B ANKLE1 HSD17B2 FRRS1L CA5B ORC4 WHAMMP3 IGFL4 ZC3H11D RP11-44F14.1 TSPAN10 ALG11 PSD4 MOBP ZNF37A SCIN
NXNL2 ANXA13 TMEM212 RP11-226E21.4 RP11-646I6.3 CEP43 ODF2L ASTN2 GFI1B CTCFL RAD51D FAM227A SLC22A25 DISP2 WHAMMP2 PLPP2 RP11-308D16.2 ASB3 SIGLEC10 SIGLEC8 PCDHA4 DPY19L2P2 ZSCAN30 GOLGA2P5 SH2D3A
LILRA2 LRRK1 NPAP1 PPP5D1P BLOC1S6 ACBD7 MAB21L3 BCL2L14 PRDM7 NANOGP1 TMC2 POTEC C15orf40 SULT1C5P ZDHHC15 TIGD1 SPEF2 FGF13 CRYBB2P1 ZNF37BP ANKRD36BP2 CCDC169 RP1-76C18.1 AC073065.3 YWHAQP5
MYO15A TSLIG3C CCDC144A OPHN1 SRD5A1 DELEC1 GOLGA8R ZNF527 IDO2 IQCF3 ZKSCAN3 FMO5 ZNF780A CECR7 TESPA1 PATE4 SLC19A4P ZNF788P CHP2 ZNF200 ATP10B METTL21A TOGARAM2 CAPS ARHGAP15
ACSBG1 CTD-2311M21.2 DDHD1 AC007040.11 ADH4 LAIR1 ZNF713 C4orf36 TRAPPC3L CLN3 SCG3 CD226 CATSPER2 PDE12 LAX1 CCDC148 BORCS8 FTO TBC1D8B REDIC1 LILRB4 PLA2G4D TPTE2P2 EFHC1 ZNF480
TMEM45A RP11-47I22.4 CFAP54 GOLGA6L22 WDR93 SHC4 CFAP92 XRCC2 EYS LRRC74B FBXO24 WDR31 NWD1 C8orf34 LINC02898 UGT1A1 GYG2P1 RP5-1000K24.2 DLEU1 SLC6A20 SCN1A MYT1L ALPK1 CLLU1 HTN1
ZNF19 SCART1 GFOD2 RNF125 UTS2B FBXO48 POC1B IARS2P1 CYP4F8 TTC34 SMAD2 WNT9B PDZD9 NEDD4 CASP10 NOS2P3 KCTD19 STK3 SPINK9 EPPIN IL10 B3GAT1 BCAS4 GRM6 IGSF6
